POLR1E (Homo sapiens): relations recorded in curated interaction databases

POLR1E interacts with ACOT9 (BioGRID) [PMID 34079125]; AGTPBP1 (BioGRID) [PMID 34079125]; AKAP8L (BioGRID) [PMID 34079125]; ANLN (BioGRID) [PMID 35271311]; ANP32E (BioGRID) [PMID 35271311]; APOBEC3C (BioGRID) [PMID 33961781]; ARGLU1 (IntAct) [PMID 30698747]; ARID3A (BioGRID) [PMID 34079125]; ARID3B (BioGRID) [PMID 34079125]; ARRB1 (IntAct/BioGRID) [PMID 17620599]; ATAD5 (BioGRID) [PMID 34079125]; ATP5F1C (BioGRID) [PMID 34079125]; BAZ1A (BioGRID) [PMID 35271311]; BAZ2B (BioGRID) [PMID 34079125]; BBX (BioGRID) [PMID 34079125]; BCAR1 (BioGRID) [PMID 33001583]; BCL11A (BioGRID) [PMID 34079125]; BCORL1 (BioGRID) [PMID 34079125]; BEND3 (BioGRID) [PMID 34079125]; BLM (BioGRID) [PMID 34079125]; BMS1 (BioGRID) [PMID 34079125]; BOP1 (BioGRID) [PMID 34079125]; BRCA2 (BioGRID) [PMID 34079125]; BRD2 (BioGRID) [PMID 31753913]; BRD3 (BioGRID) [PMID 34079125].
POLR1E interacts with BRD4 (BioGRID) [PMID 32416067]; CACTIN (BioGRID) [PMID 34079125]; CAMK2D (BioGRID) [PMID 34079125]; CAMK2G (BioGRID) [PMID 34079125]; CANX (BioGRID) [PMID 34079125]; CASZ1 (BioGRID) [PMID 34079125]; CBX5 (BioGRID) [PMID 34079125]; CCDC138 (BioGRID) [PMID 35271311]; CCL4 (BioGRID) [PMID 33961781]; CCL4L1 (BioGRID) [PMID 33961781]; CCL4L2 (BioGRID) [PMID 33961781]; CD6 (BioGRID) [PMID 33961781]; CDC37 (IntAct) [PMID 17353931]; CDIPT (BioGRID) [PMID 34079125]; CDK11A (BioGRID) [PMID 34079125]; CEBPA (BioGRID) [PMID 18239623]; CEBPZ (BioGRID) [PMID 34079125]; CENPC (BioGRID) [PMID 34079125]; CHD1 (BioGRID) [PMID 34079125]; CHD6 (BioGRID) [PMID 34079125]; CHD7 (BioGRID) [PMID 34079125]; CHD8 (BioGRID) [PMID 34079125]; CHUK (HPRD) [PMID 14743216]; CIZ1 (BioGRID) [PMID 34079125]; COIL (BioGRID) [PMID 34079125].
POLR1E interacts with CPSF3 (BioGRID) [PMID 22939629]; CRCP (BioGRID) [PMID 24981860]; CREBBP (BioGRID) [PMID 24207024]; CSNK2A2 (BioGRID) [PMID 35271311]; CTR9 (BioGRID) [PMID 34079125]; CUL1 (BioGRID/HPRD) [PMID 14743216, 35831314]; CWF19L2 (BioGRID) [PMID 34079125]; DCPS (BioGRID) [PMID 29478914]; DDRGK1 (BioGRID) [PMID 32807901]; DDX18 (BioGRID) [PMID 26344197, 34079125]; DDX20 (IntAct/BioGRID) [PMID 17353931]; DDX31 (BioGRID) [PMID 34079125]; DDX52 (BioGRID) [PMID 34079125]; DDX54 (BioGRID) [PMID 34079125]; DDX6 (IntAct/BioGRID) [PMID 17353931]; DKC1 (BioGRID) [PMID 34079125]; DNAAF10 (BioGRID) [PMID 24981860]; DOT1L (BioGRID) [PMID 34079125]; E2F6 (BioGRID) [PMID 34079125]; EBNA1BP2 (BioGRID) [PMID 34079125]; EHMT1 (BioGRID) [PMID 34079125]; EHMT2 (BioGRID) [PMID 34079125]; EIF1AD (BioGRID) [PMID 33961781]; EIF3H (IntAct) [PMID 17353931]; ELL (BioGRID) [PMID 34079125].
POLR1E interacts with ELOA (BioGRID) [PMID 34079125]; EMSY (BioGRID) [PMID 34079125]; ESF1 (BioGRID) [PMID 34079125]; ESR1 (IntAct/BioGRID) [PMID 31527615]; ESR2 (IntAct/BioGRID) [PMID 21182203, 29509190]; FAM83D (BioGRID) [PMID 35271311]; FAXC (BioGRID) [PMID 33961781]; FBL (IntAct/BioGRID) [PMID 29568061]; FBLN5 (BioGRID) [PMID 33961781]; FBXW11 (HPRD) [PMID 14743216]; FOXA1 (BioGRID) [PMID 27926873]; FTSJ3 (BioGRID) [PMID 34079125]; GATAD2A (BioGRID) [PMID 34079125]; GNL2 (BioGRID) [PMID 34079125]; GPATCH4 (BioGRID) [PMID 34079125]; GPN1 (BioGRID) [PMID 33961781]; GPN3 (IntAct/BioGRID) [PMID 26186194, 28514442, 33961781]; GRWD1 (BioGRID) [PMID 26344197]; GTF2E1 (BioGRID) [PMID 34079125]; GTF2F1 (BioGRID) [PMID 34079125]; GTF3C1 (BioGRID) [PMID 34079125]; GTF3C2 (BioGRID) [PMID 34079125]; GTF3C3 (BioGRID) [PMID 34079125]; GTPBP4 (BioGRID) [PMID 34079125]; H2BC17 (BioGRID) [PMID 34079125].
POLR1E interacts with H3C1 (BioGRID) [PMID 36089195]; H3C10 (BioGRID) [PMID 36089195]; H3C11 (BioGRID) [PMID 36089195]; H3C12 (BioGRID) [PMID 36089195]; H3C2 (BioGRID) [PMID 36089195]; H3C3 (BioGRID) [PMID 36089195]; H3C4 (BioGRID) [PMID 36089195]; H3C6 (BioGRID) [PMID 36089195]; H3C7 (BioGRID) [PMID 36089195]; H3C8 (BioGRID) [PMID 36089195]; H4C1 (BioGRID) [PMID 30804502]; H4C11 (BioGRID) [PMID 30804502]; H4C12 (BioGRID) [PMID 30804502]; H4C13 (BioGRID) [PMID 30804502]; H4C14 (BioGRID) [PMID 30804502]; H4C15 (BioGRID) [PMID 30804502]; H4C16 (BioGRID) [PMID 30804502]; H4C2 (BioGRID) [PMID 30804502]; H4C3 (BioGRID) [PMID 30804502]; H4C4 (BioGRID) [PMID 30804502]; H4C5 (BioGRID) [PMID 30804502]; H4C6 (BioGRID) [PMID 30804502]; H4C8 (BioGRID) [PMID 30804502]; H4C9 (BioGRID) [PMID 30804502]; HDAC1 (BioGRID) [PMID 34079125].
POLR1E interacts with HDX (IntAct) [PMID 17353931]; HEATR1 (BioGRID) [PMID 34079125]; HIVEP1 (BioGRID) [PMID 34079125]; HNRNPA3 (IntAct) [PMID 17353931]; HNRNPAB (IntAct) [PMID 17353931]; HNRNPUL1 (IntAct/BioGRID) [PMID 17353931]; ICE1 (BioGRID) [PMID 34079125]; IFI16 (BioGRID) [PMID 31665637]; IFT81 (BioGRID) [PMID 35271311]; IGF2BP3 (IntAct) [PMID 17353931]; IKBKB (BioGRID/HPRD) [PMID 14743216, 35831314]; IKBKG (IntAct/BioGRID/HPRD) [PMID 14743216, 26496610]; IKZF5 (IntAct/BioGRID) [PMID 28514442]; IQGAP2 (BioGRID/HPRD) [PMID 14743216, 35831314]; KAT7 (BioGRID) [PMID 34079125]; KBTBD7 (IntAct/BioGRID) [PMID 28514442, 33961781]; KDM2B (BioGRID) [PMID 34079125]; KLK6 (IntAct) [PMID 32814053]; KMT2A (BioGRID) [PMID 34079125]; KNOP1 (BioGRID) [PMID 34079125]; KPNA1 (BioGRID) [PMID 33961781, 35271311]; KPNA2 (BioGRID/HPRD) [PMID 14743216, 33961781, 35271311, 35831314]; KPNA6 (BioGRID) [PMID 35271311]; KPNB1 (BioGRID) [PMID 35271311]; KRI1 (BioGRID) [PMID 34079125].
POLR1E interacts with KRR1 (BioGRID) [PMID 33961781]; KRTAP19-7 (BioGRID) [PMID 33961781]; LAS1L (BioGRID) [PMID 34079125]; LCOR (BioGRID) [PMID 34079125]; LEO1 (BioGRID) [PMID 34079125]; LIN54 (BioGRID) [PMID 34079125]; LPAR6 (HPRD) [PMID 14743216, 15226435]; LRIF1 (BioGRID) [PMID 34079125]; LRPPRC (BioGRID/HPRD) [PMID 14743216, 35831314]; LRRC49 (BioGRID) [PMID 34079125]; LYAR (BioGRID) [PMID 34079125]; LZTS2 (IntAct/BioGRID) [PMID 28514442, 33961781]; MCC (BioGRID/HPRD) [PMID 14743216, 33961781]; MCM7 (BioGRID) [PMID 34079125]; MDN1 (BioGRID) [PMID 34079125]; MED21 (BioGRID) [PMID 24981860]; MED4 (BioGRID) [PMID 24981860]; MFAP1 (BioGRID) [PMID 34079125]; MGA (BioGRID) [PMID 34079125]; MLLT1 (BioGRID) [PMID 34079125]; MLLT6 (BioGRID) [PMID 34079125]; MPHOSPH10 (BioGRID) [PMID 34079125]; MRM3 (IntAct) [PMID 17353931]; MTIF2 (BioGRID/HPRD) [PMID 14743216, 35831314]; MYC (BioGRID) [PMID 29467282, 35013218, 36424410].
POLR1E interacts with MYCN (BioGRID) [PMID 35013218]; MYO1C (IntAct) [PMID 16514417]; MYZAP (BioGRID) [PMID 24981860]; NAT10 (BioGRID) [PMID 34079125]; NCL (BioGRID) [PMID 35271311]; NDUFA6 (BioGRID) [PMID 35271311]; NEIL1 (BioGRID) [PMID 33961781]; NFKB1 (BioGRID/HPRD) [PMID 14743216, 35831314]; NFKB2 (BioGRID/HPRD) [PMID 14743216, 35831314]; NFKBIB (IntAct/DIP/BioGRID/HPRD) [PMID 14743216, 26186194, 28514442, 33961781, 35831314]; NIFK (BioGRID) [PMID 34079125]; NKRF (BioGRID) [PMID 34079125]; NOC2L (BioGRID) [PMID 34079125]; NOC3L (BioGRID) [PMID 34079125]; NOL10 (BioGRID) [PMID 34079125]; NOL8 (BioGRID) [PMID 34079125]; NOL9 (BioGRID) [PMID 34079125]; NOLC1 (BioGRID) [PMID 34079125]; NOM1 (BioGRID) [PMID 34079125]; NOP14 (BioGRID) [PMID 34079125]; NOP53 (BioGRID) [PMID 34079125]; NOP56 (BioGRID) [PMID 34079125]; NOP58 (BioGRID) [PMID 26344197, 34079125]; NR2C2 (BioGRID) [PMID 30463901, 34079125]; NR3C1 (BioGRID) [PMID 31182584].
POLR1E interacts with NSD1 (BioGRID) [PMID 34079125]; NUP188 (BioGRID) [PMID 34079125]; NUP43 (BioGRID) [PMID 37689310]; NXF1 (BioGRID) [PMID 34079125]; OBSL1 (BioGRID) [PMID 31343991]; OGT (BioGRID) [PMID 32994395]; PAF1 (BioGRID) [PMID 34079125]; PARP1 (BioGRID) [PMID 34079125]; PAXIP1 (BioGRID) [PMID 22990118]; PBRM1 (BioGRID) [PMID 34079125]; PDCD11 (BioGRID) [PMID 34079125]; PDCD2 (HPRD) [PMID 14743216]; PDRG1 (BioGRID) [PMID 24981860]; PFDN2 (BioGRID) [PMID 24981860]; PFDN6 (BioGRID) [PMID 24981860]; PHC3 (BioGRID) [PMID 34079125]; PHF2 (BioGRID) [PMID 34079125]; PHF8 (BioGRID) [PMID 34079125]; PIH1D1 (BioGRID) [PMID 24981860]; PNMA2 (BioGRID) [PMID 33961781]; POGZ (BioGRID) [PMID 34079125]; POLR1A (IntAct/BioGRID) [PMID 15226435, 19214185, 24207024, 24981860, 26496610, 34079125 and 3 more]; POLR1B (IntAct/BioGRID/HPRD) [PMID 14743216, 15226435, 19214185, 24207024, 24981860, 34079125 and 2 more]; POLR1C (IntAct/BioGRID/HPRD) [PMID 9254723, 15226435, 17353931, 19214185, 24981860, 28514442 and 2 more]; POLR1D (IntAct/BioGRID/HPRD) [PMID 14743216, 19214185, 24981860, 33961781, 35271311].
POLR1E interacts with POLR1F (BioGRID) [PMID 33961781, 35271311]; POLR1G (IntAct/BioGRID/HPRD) [PMID 14743216, 15226435, 19214185, 24981860, 26344197, 34079125 and 2 more]; POLR1H (BioGRID) [PMID 24981860, 33961781]; POLR2A (BioGRID) [PMID 24981860]; POLR2B (BioGRID) [PMID 24981860]; POLR2C (BioGRID) [PMID 24981860]; POLR2D (BioGRID) [PMID 24981860]; POLR2E (IntAct/BioGRID) [PMID 17353931, 19214185, 24981860, 28514442, 33961781, 35271311]; POLR2F (IntAct/BioGRID) [PMID 24981860, 26496610, 33961781, 35271311]; POLR2G (BioGRID) [PMID 24981860]; POLR2H (IntAct/BioGRID/HPRD) [PMID 14743216, 19214185, 24981860, 35271311, 35831314]; POLR2I (BioGRID) [PMID 24981860]; POLR2J (BioGRID) [PMID 24981860]; POLR2K (BioGRID) [PMID 24981860, 35271311]; POLR2L (IntAct/BioGRID/HPRD) [PMID 14743216, 19214185, 24981860, 33961781, 35271311]; POLR2M (BioGRID) [PMID 24981860]; POLR3A (BioGRID) [PMID 24981860]; POLR3B (BioGRID) [PMID 24981860]; POLR3D (BioGRID) [PMID 24981860]; POLR3E (BioGRID) [PMID 24981860]; POLR3H (BioGRID) [PMID 24981860]; POLR3K (BioGRID) [PMID 24981860]; PPAN (BioGRID) [PMID 34079125]; PPM1G (BioGRID) [PMID 34079125]; PRKCA (BioGRID) [PMID 35831314].
POLR1E interacts with PRPF31 (BioGRID) [PMID 34079125]; PRPF6 (BioGRID) [PMID 34079125]; PSMD1 (BioGRID) [PMID 34079125]; PWP2 (BioGRID) [PMID 34079125]; QPCTL (IntAct/BioGRID) [PMID 17353931]; RAD50 (BioGRID) [PMID 34079125]; RADIL (IntAct) [PMID 17353931]; RANBP2 (BioGRID) [PMID 35271311]; RASAL2 (HPRD) [PMID 14743216]; RB1CC1 (IntAct) [PMID 17353931]; RBM11 (BioGRID) [PMID 34079125]; RBM19 (BioGRID) [PMID 34079125]; RBM28 (BioGRID) [PMID 34079125]; RBM34 (BioGRID) [PMID 34079125]; RC3H2 (BioGRID) [PMID 30209976]; REL (BioGRID/HPRD) [PMID 14743216, 35831314]; RELA (BioGRID/HPRD) [PMID 14743216, 35831314]; RLF (BioGRID) [PMID 34079125]; RNF113A (BioGRID) [PMID 34079125]; RNF2 (BioGRID) [PMID 24457600]; RPAP2 (BioGRID) [PMID 24981860]; RPAP3 (BioGRID) [PMID 24981860]; RPL3 (BioGRID) [PMID 34079125]; RPL31 (BioGRID) [PMID 34079125]; RPL34 (BioGRID) [PMID 34079125].
POLR1E interacts with RPL5 (BioGRID) [PMID 34079125]; RPRD1A (BioGRID) [PMID 24981860]; RPRD1B (BioGRID) [PMID 24981860]; RPRD2 (BioGRID) [PMID 24981860]; RPS27 (BioGRID) [PMID 34079125]; RPS6 (BioGRID) [PMID 34079125]; RREB1 (BioGRID) [PMID 34079125]; RRN3 (IntAct/BioGRID) [PMID 19214185, 33961781]; RRP12 (BioGRID) [PMID 34079125]; RRP15 (BioGRID) [PMID 34079125]; RRP1B (BioGRID) [PMID 34079125]; RRS1 (BioGRID) [PMID 34079125]; RUNDC3A (IntAct/BioGRID) [PMID 28514442]; S100A2 (BioGRID) [PMID 33961781]; SALL2 (BioGRID) [PMID 34079125]; SDAD1 (BioGRID) [PMID 34079125]; SEC31A (BioGRID) [PMID 35271311]; SEC61B (BioGRID) [PMID 35271311]; SENP3 (BioGRID) [PMID 34079125]; SGO2 (BioGRID) [PMID 34079125]; SIRT1 (BioGRID) [PMID 34079125]; SIRT7 (BioGRID) [PMID 24207024]; SKAP1 (IntAct/BioGRID) [PMID 26186194, 28514442, 33961781]; SKP1 (BioGRID/HPRD) [PMID 14743216, 35831314]; SLC25A4 (BioGRID) [PMID 34079125].
POLR1E interacts with SMARCA1 (BioGRID) [PMID 34079125]; SMARCAD1 (BioGRID) [PMID 21549307]; SNRNP40 (BioGRID) [PMID 37689310]; SRCAP (BioGRID) [PMID 34079125]; SRFBP1 (BioGRID) [PMID 34079125]; SSRP1 (IntAct/BioGRID) [PMID 19214185, 34079125]; STT3A (BioGRID) [PMID 34079125]; SUN2 (IntAct) [PMID 17353931]; SUPT16H (IntAct/BioGRID) [PMID 19214185, 34079125]; TAF1 (BioGRID) [PMID 34079125]; TAF1C (HPRD) [PMID 15226435]; TAF1D (IntAct/BioGRID) [PMID 19615732]; TCOF1 (BioGRID) [PMID 34079125]; TENT5A (IntAct/BioGRID) [PMID 28514442, 33961781]; TET1 (BioGRID) [PMID 34079125]; TEX10 (BioGRID) [PMID 34079125]; TFDP1 (BioGRID) [PMID 34079125]; TOP2B (BioGRID) [PMID 34079125]; TPGS1 (BioGRID) [PMID 34079125]; TRIM67 (BioGRID) [PMID 36215168]; TTF1 (BioGRID) [PMID 34079125]; TXNL1 (BioGRID) [PMID 34079125]; UBTF (BioGRID/HPRD) [PMID 11698641, 15226435, 34079125]; URB1 (BioGRID) [PMID 34079125]; URI1 (BioGRID) [PMID 24981860].
POLR1E interacts with USP36 (BioGRID) [PMID 34079125]; UTP14A (BioGRID) [PMID 34079125]; UTP20 (BioGRID) [PMID 34079125]; UTP3 (BioGRID) [PMID 34079125]; UTP4 (BioGRID) [PMID 34079125]; UXT (BioGRID) [PMID 24981860]; VPS35 (BioGRID) [PMID 35831314]; VPS72 (BioGRID) [PMID 34079125]; WDR3 (BioGRID) [PMID 34079125]; WDR36 (BioGRID) [PMID 34079125]; WDR43 (BioGRID) [PMID 34079125]; WDR5 (BioGRID) [PMID 34079125]; WIF1 (BioGRID) [PMID 33961781]; WIZ (IntAct/BioGRID) [PMID 26496610, 34079125]; XPC (BioGRID) [PMID 34079125]; XPOT (BioGRID) [PMID 34079125]; XRN2 (BioGRID) [PMID 34079125]; ZBTB10 (BioGRID) [PMID 34079125]; ZBTB11 (BioGRID) [PMID 34079125]; ZBTB9 (BioGRID) [PMID 34079125]; ZCCHC8 (BioGRID) [PMID 34079125]; ZDBF2 (BioGRID) [PMID 34079125]; ZFC3H1 (BioGRID) [PMID 34079125]; ZKSCAN4 (BioGRID) [PMID 34079125]; ZMYM4 (BioGRID) [PMID 34079125].
POLR1E interacts with ZNF106 (BioGRID) [PMID 34079125]; ZNF292 (BioGRID) [PMID 34079125]; ZNF462 (BioGRID) [PMID 34079125]; ZNF467 (BioGRID) [PMID 33961781]; ZNF512B (BioGRID) [PMID 34079125]; ZNF592 (BioGRID) [PMID 34079125]; ZNF644 (BioGRID) [PMID 34079125]; ZNF687 (BioGRID) [PMID 34079125]; ZNF692 (IntAct/BioGRID) [PMID 28514442, 33961781]; ZNF711 (BioGRID) [PMID 34079125]; ZRANB1 (BioGRID) [PMID 35944360].
POLR1E is affected by zinc(2+) (IntAct) [PMID 14681455, 23150253, 34887565].
POLR1E is in a complex with CHUK (CORUM) [PMID 14743216]; CUL1 (CORUM) [PMID 14743216]; FBXW11 (CORUM) [PMID 14743216]; IKBKB (CORUM) [PMID 14743216]; IKBKG (CORUM) [PMID 14743216]; IQGAP2 (CORUM) [PMID 14743216]; KPNA2 (CORUM) [PMID 14743216]; LRPPRC (CORUM) [PMID 14743216]; MCC (CORUM) [PMID 14743216]; MTIF2 (CORUM) [PMID 14743216]; NFKB1 (CORUM) [PMID 14743216]; NFKB2 (CORUM) [PMID 14743216]; NFKBIB (CORUM) [PMID 14743216]; PDCD2 (CORUM) [PMID 14743216]; POLR1A (IntAct/CORUM) [PMID 14681455, 14743216, 23150253, 34887565]; POLR1B (IntAct/CORUM) [PMID 14681455, 14743216, 23150253, 34887565]; POLR1C (IntAct) [PMID 14681455, 23150253, 34887565]; POLR1D (IntAct/CORUM) [PMID 14681455, 14743216, 23150253, 34887565]; POLR1F (IntAct) [PMID 14681455, 23150253, 34887565]; POLR1G (IntAct/CORUM) [PMID 14681455, 14743216, 23150253, 34887565]; POLR1H (IntAct) [PMID 14681455, 23150253, 34887565]; POLR2E (IntAct) [PMID 14681455, 23150253, 34887565]; POLR2F (IntAct) [PMID 14681455, 23150253, 34887565]; POLR2H (IntAct/CORUM) [PMID 14681455, 14743216, 23150253, 34887565]; POLR2K (IntAct) [PMID 14681455, 23150253, 34887565].
POLR1E is in a complex with POLR2L (IntAct/CORUM) [PMID 14681455, 14743216, 23150253, 34887565]; RASAL2 (CORUM) [PMID 14743216]; REL (CORUM) [PMID 14743216]; RELA (CORUM) [PMID 14743216]; SKP1 (CORUM) [PMID 14743216].